HOXC5 (homeobox C5)
Homo sapiens, ChEA3, GTEx co-expression library

Content: the 300 genes whose expression follows the factor's most closely across GTEx samples

Co-expressed genes (300):
HOXC6, HOXC4, HOXC-AS2, SHOX2, HOXC9, HOXC8, HOXC-AS1, HOXC-AS3, NR2F2-AS1, MAP7D3, LAMC1-AS1, HOXC11, HOTAIR, HOXC10, STAG1, PARD3B, EVC2, EPS8, AXL, SMARCE1, PRRX1, EEA1, ABRAXAS1, TBX18, DTWD1,
CAVIN1, NR2F2, COPZ2, PTPN14, BNC2-AS1, MXRA8, PTGFR, LAMC1, HOXA10-AS, PRIMPOL, FKBP7, EHD2, DNAJC13, EBF1, HOXD8, LETR1, PABPC5, SETMAR, SSR4P1, LINC02202, EVC, RBM43, SETD7, WDR70, AMOTL2,
CDK15, SNX7, KLHL20, KCTD9, HOXA7, LATS2, LINC01376, PCDH18, VIM, ANGPT1, TULP3, LINC01265, ZNF322, SMAD5, LGALS1, CRIM1, VGLL3, TIMP2, CNTLN, PDGFRB, BICC1, TTC27, KIRREL1, LINC01139, GNG12,
IMMP2L, FAM87B, PBRM1, MTAP, MEOX2, TSTD3P, HOXA6, GPX8, ACVR1, MMP14, DSE, ROR1, YAP1, SYDE1, CDC73, ROCK1, CRTAP, LINC01352, VIT, ZNF70, FKBP9, ISLR, ZZZ3, FBXL3, ZNF665,
ESD, ZXDA, UACA, ZNF343, TMEM43, HLX-AS1, LAMA4, LINC02381, ARNT, LYRM4-AS1, TMTC1, VIRMA, MID2, HOXD4, HSPG2, EIF2D, TEAD1, DIAPH2, PROKR1, GLI2, FSTL1, DET1, ADIRF, ERCC6L2, LINC01117,
EXT2, ADAMTS5, ABI3BP, ZNF354C, GPC6, OLFML3, MYOF, TWIST1, MARVELD1, ZCCHC4, DDX50, CEP89, ARSK, RYK, ATF7, HYKK, CPED1, WARS2, FBN1, ZBTB8A, CCN5, BNC2, ZNF501, PDGFRL, TCF12,
TWIST2, ALKBH8, CWC22, SCAF8, LRRN4CL, UBA2, AP4E1, FCF1, SEC11A, SEPTIN10, SEC23A, RECK, SLC66A3, GNB4, BCL9L, CALHM2, TSSC2, CD99, NUP54, STK3, TMEM109, DNM3OS, RSU1, CZIB, ATL3,
COPS2, CHST14, CWF19L2, POGLUT2, IFT52, PWP1, ADGRA2, GEMIN5, TRAM2, UGGT2, SMARCAL1, PRR16, SPART-AS1, CDYL, NID1, SNX9, MTX3, CD276, PCDHGB4, DNAJC5, YY2, CLMAT3, ESYT2, PRKD1, CAV1,
TEX41, WTIP, CAVIN3, RASAL2-AS1, CHML, SMIM10, ZNF891, TAF2, TBC1D23, ADAMTS9-AS2, ALKBH3, AIDA, PRKCZ, PIK3CA, PXDN, NOTCH3, SH3D19, AGAP2-AS1, RAB34, KTN1-AS1, METAP1D, SNX21, FBXL7, GOPC, DOCK7,
TMEM18, PCDHGB3, ADAMTS12, UBE2Q2P1, COL5A2, PITPNM1, HTR1B, CRTC3, CTHRC1, TBC1D2B, CYP20A1, CEP57L1, CFAP97, SEC24B, MBTPS2, LINC00924, CDC5L, HCG11, ZNF311, TWSG1, UTP20, SNTB2, TTC28, HMGXB4, EVL,
RTL8B, RBMS3, ANXA5, PLEC, PCGF6, SOCS5, SHPRH, LINC00517, SBSPON, FOXN3, TBX15, ANAPC10, HOXD3, LMNA, LEPROT, ZMYM1, EBF2, MBNL1, AFG2A, VASN, ARID5B, SEC14L1P1, MYO1C, GRIPAP1, PRKD3,
SNX33, HTR7P1, LRP1, DDR2, ANKRD50, DUBR, SYF2, ITPRIPL2, OR7E12P, PEAR1, FAT4, STXBP4, XPC, GAS6-DT, NCK1, ZNF699, TPD52, BLOC1S5, MAP4K3, RECQL, LOX, MIR199A2, HYCC1, ATP11C, ITGB1
